Organism: Homo sapiens
Source: Human Phenotype Ontology gene annotations

Genes with this phenotype in their diseases (2):
- HOXA2 (homeobox A2): Microtia (ORPHA:83463, very frequent)
- ZNF699 (zinc finger protein 699): DEGCAGS syndrome (OMIM:619488, 1/13)

Phenotype: Unilateral conductive hearing impairment
Identifier: HP:0040119
Parent terms: is a Conductive hearing impairment
